Relations of Homo sapiens MRPL32 in curated interaction databases, through Pathway Commons

MRPL32 interacts with ATAD3A (IntAct) [PMID 22453275]; AUH (BioGRID) [PMID 32877691]; AURKAIP1 (IntAct) [PMID 32737313]; CETN3 (BioGRID) [PMID 30251372]; CHCHD1 (IntAct) [PMID 32737313]; DAP3 (IntAct) [PMID 32737313]; DDX28 (BioGRID) [PMID 22939629]; ERGIC1 (BioGRID) [PMID 22939629]; FAM120A (BioGRID) [PMID 33961781]; FUBP1 (BioGRID) [PMID 22939629]; GADD45GIP1 (IntAct/BioGRID) [PMID 25278503, 28892042, 32737313, 33961781]; GATD3 (BioGRID) [PMID 32877691]; GFM1 (IntAct) [PMID 32737313]; GNL3 (BioGRID) [PMID 33961781]; H1-7 (BioGRID) [PMID 33961781]; H2BC21 (BioGRID) [PMID 35271311]; HNF4A (BIND) [PMID 14988562]; HNRNPA1 (IntAct/BioGRID) [PMID 26186194, 28514442, 33961781]; HNRNPDL (BioGRID) [PMID 26186194]; HNRNPU (BioGRID) [PMID 33961781]; IGF2BP3 (BioGRID) [PMID 33961781]; ILF3 (BioGRID) [PMID 22939629]; JUN (IntAct) [PMID 25609649]; LARP7 (BioGRID) [PMID 29845934]; LIN28A (BioGRID) [PMID 33961781].
MRPL32 interacts with LIN28B (BioGRID) [PMID 33961781]; MALSU1 (IntAct/BioGRID) [PMID 28892042, 33961781]; MEPCE (BioGRID) [PMID 29845934]; METTL17 (BioGRID) [PMID 32877691]; MGST3 (IntAct) [PMID 29568061]; MIEF1 (IntAct) [PMID 28892042]; MPV17 (BioGRID) [PMID 22939629]; MRM1 (BioGRID) [PMID 29568061]; MRPL1 (IntAct/BioGRID) [PMID 26496610]; MRPL10 (IntAct/BioGRID) [PMID 25278503, 28514442, 28892042, 32737313, 33961781]; MRPL11 (IntAct/BioGRID) [PMID 22939629, 25278503, 28892042, 32737313, 32877691]; MRPL12 (IntAct/BioGRID) [PMID 28514442, 32737313, 33961781]; MRPL13 (IntAct/BioGRID) [PMID 25278503, 28892042, 32737313, 33961781]; MRPL14 (IntAct) [PMID 25278503, 28892042, 32737313]; MRPL15 (IntAct/BioGRID) [PMID 22939629, 25278503, 28892042, 32737313]; MRPL16 (IntAct/BioGRID) [PMID 25278503, 28892042, 32737313, 35831314]; MRPL17 (IntAct) [PMID 25278503, 28892042, 32737313]; MRPL18 (IntAct/BioGRID) [PMID 25278503, 26344197, 28892042, 33961781]; MRPL19 (IntAct) [PMID 25278503, 28892042, 32737313]; MRPL2 (IntAct/BioGRID) [PMID 25278503, 26344197, 28892042, 32737313, 33961781]; MRPL20 (IntAct) [PMID 25278503, 28892042, 32737313]; MRPL21 (IntAct/BioGRID) [PMID 22939629, 25278503, 28892042, 32737313]; MRPL22 (IntAct) [PMID 25278503, 28892042]; MRPL23 (IntAct/BioGRID) [PMID 25278503, 28892042, 32737313, 33961781]; MRPL24 (IntAct) [PMID 25278503, 28892042, 32737313].
MRPL32 interacts with MRPL27 (IntAct/BioGRID) [PMID 25278503, 28892042, 32737313, 33961781]; MRPL28 (IntAct/BioGRID) [PMID 22939629, 25278503, 26186194, 28514442, 28892042, 32737313 and 1 more]; MRPL3 (IntAct) [PMID 25278503, 28892042, 32737313]; MRPL30 (IntAct/BioGRID) [PMID 25278503, 28892042, 32737313, 33961781]; MRPL33 (IntAct) [PMID 25278503, 28892042, 32737313]; MRPL34 (IntAct) [PMID 25278503, 28892042, 32737313]; MRPL35 (IntAct) [PMID 25278503, 28892042, 32737313]; MRPL36 (IntAct) [PMID 25278503, 28892042, 32737313]; MRPL37 (IntAct/BioGRID) [PMID 22939629, 25278503, 26344197, 28892042, 32737313, 33961781]; MRPL38 (IntAct/BioGRID) [PMID 22939629, 25278503, 28892042, 32737313]; MRPL39 (IntAct/BioGRID) [PMID 22939629, 25278503, 26186194, 28514442, 28892042, 32737313 and 1 more]; MRPL4 (IntAct/BioGRID) [PMID 25278503, 26186194, 28514442, 28892042, 32737313, 33961781]; MRPL40 (IntAct/BioGRID) [PMID 22939629, 25278503, 28892042, 32737313]; MRPL41 (IntAct/BioGRID) [PMID 25278503, 28514442, 28892042, 32737313, 33961781]; MRPL42 (IntAct/BioGRID) [PMID 22939629, 25278503, 28514442, 28892042, 32737313, 33961781]; MRPL43 (IntAct) [PMID 25278503, 28892042, 32737313]; MRPL44 (IntAct/BioGRID) [PMID 22939629, 25278503, 28892042, 32737313]; MRPL45 (IntAct/BioGRID) [PMID 22939629, 25278503, 28892042, 32737313]; MRPL46 (IntAct/BioGRID) [PMID 25278503, 28892042, 32737313, 33961781]; MRPL47 (IntAct/BioGRID) [PMID 25278503, 26186194, 28514442, 28892042, 32737313, 33961781]; MRPL48 (IntAct) [PMID 25278503, 28892042, 32737313]; MRPL49 (IntAct) [PMID 25278503, 28892042, 32737313]; MRPL50 (IntAct/BioGRID) [PMID 22939629, 25278503, 26496610, 28514442, 28892042, 32737313 and 1 more]; MRPL51 (IntAct/BioGRID) [PMID 25278503, 28892042, 32737313, 33961781]; MRPL52 (IntAct/BioGRID) [PMID 22939629, 25278503, 28892042, 33961781].
MRPL32 interacts with MRPL53 (IntAct/BioGRID) [PMID 25278503, 28892042, 32737313, 33961781]; MRPL54 (IntAct) [PMID 28892042, 32737313]; MRPL55 (IntAct/BioGRID) [PMID 22939629, 28892042, 32737313]; MRPL57 (IntAct/BioGRID) [PMID 22939629, 25278503, 28892042, 32737313]; MRPL58 (IntAct/BioGRID) [PMID 20186120, 25278503, 28892042, 32737313, 32877691]; MRPL9 (IntAct/BioGRID) [PMID 22939629, 25278503, 26344197, 26496610, 28892042, 32737313]; MRPS10 (IntAct) [PMID 32737313]; MRPS11 (IntAct) [PMID 32737313]; MRPS12 (IntAct) [PMID 32737313]; MRPS14 (IntAct) [PMID 32737313]; MRPS15 (IntAct) [PMID 32737313]; MRPS16 (IntAct) [PMID 32737313]; MRPS17 (IntAct) [PMID 32737313]; MRPS18A (IntAct/BioGRID) [PMID 25278503, 28892042, 32737313, 33961781]; MRPS18B (IntAct) [PMID 32737313]; MRPS18C (IntAct) [PMID 32737313]; MRPS2 (IntAct) [PMID 32737313]; MRPS21 (IntAct) [PMID 32737313]; MRPS22 (IntAct) [PMID 32737313]; MRPS23 (IntAct) [PMID 32737313]; MRPS24 (IntAct) [PMID 32737313]; MRPS25 (IntAct) [PMID 32737313]; MRPS26 (IntAct/BioGRID) [PMID 22939629, 32737313, 32877691]; MRPS27 (IntAct) [PMID 32737313]; MRPS28 (IntAct/BioGRID) [PMID 22939629, 32737313].
MRPL32 interacts with MRPS30 (IntAct/BioGRID) [PMID 25278503, 26186194, 28514442, 28892042, 32737313, 33961781]; MRPS31 (IntAct) [PMID 32737313]; MRPS33 (IntAct) [PMID 32737313]; MRPS34 (IntAct) [PMID 32737313]; MRPS35 (IntAct) [PMID 32737313]; MRPS5 (IntAct) [PMID 32737313]; MRPS6 (IntAct) [PMID 32737313]; MRPS7 (IntAct) [PMID 32737313]; MRPS9 (IntAct/BioGRID) [PMID 22939629, 32737313]; MRRF (BioGRID) [PMID 32877691]; MTIF2 (BioGRID) [PMID 32877691]; MTRES1 (BioGRID) [PMID 27499296, 32877691]; MTRFR (BioGRID) [PMID 32877691]; MYC (BioGRID) [PMID 35013218]; MYCN (BioGRID) [PMID 35013218]; NDUFAB1 (IntAct) [PMID 28892042]; NEIL1 (BioGRID) [PMID 33961781]; NGRN (BioGRID) [PMID 32877691]; PDK1 (IntAct/BioGRID) [PMID 29568061]; PMPCA (BioGRID) [PMID 32877691]; PMPCB (BioGRID) [PMID 32877691]; PRDM14 (IntAct/BioGRID) [PMID 32296183]; PRR3 (BioGRID) [PMID 33961781]; PTCD3 (IntAct) [PMID 32737313]; PXN (IntAct/BioGRID) [PMID 31980649].
MRPL32 interacts with RAF1 (BioGRID) [PMID 36244648]; RBMS2 (BioGRID) [PMID 33961781]; RBMS3 (BioGRID) [PMID 33961781]; REXO4 (BioGRID) [PMID 33961781]; RPL13 (IntAct/BioGRID) [PMID 26186194, 28514442, 33961781]; RPL13A (BioGRID) [PMID 33961781]; RPL17 (BioGRID) [PMID 33961781]; RPL18 (IntAct/BioGRID) [PMID 28514442]; RPL19 (BioGRID) [PMID 33961781]; RPL23A (BioGRID) [PMID 33961781]; RPL23AP32 (BioGRID) [PMID 33961781]; RPL26 (BioGRID) [PMID 33961781]; RPL27A (BioGRID) [PMID 33961781]; RPL3 (BioGRID) [PMID 33961781]; RPL35 (BioGRID) [PMID 33961781]; RPL37 (BioGRID) [PMID 33961781]; RPL6 (BioGRID) [PMID 33961781]; RPS8 (IntAct/BioGRID) [PMID 26186194, 28514442, 33961781]; RRS1 (IntAct/BioGRID) [PMID 28514442]; SCFD1 (BioGRID) [PMID 22939629]; SH3GL3 (IntAct/BioGRID) [PMID 31980649]; SRSF3 (BioGRID) [PMID 33961781]; SRSF4 (BioGRID) [PMID 33961781]; SRSF5 (BioGRID) [PMID 33961781]; SRSF6 (BioGRID) [PMID 33961781].
MRPL32 interacts with SRSF7 (BioGRID) [PMID 33961781]; STOML2 (BioGRID) [PMID 26344197]; TIMM17B (BioGRID) [PMID 22939629]; TMEM115 (BioGRID) [PMID 35831314]; TRA2A (BioGRID) [PMID 26186194]; TRMT61B (IntAct/BioGRID) [PMID 29568061]; TRUB2 (BioGRID) [PMID 32877691]; TSFM (BioGRID) [PMID 32877691]; TSR1 (BioGRID) [PMID 22939629]; YBX1 (BioGRID) [PMID 33961781]; YBX2 (BioGRID) [PMID 33961781]; ZC3H3 (IntAct/BioGRID) [PMID 26186194, 28514442]; ZNF346 (BioGRID) [PMID 33961781]; ZNF467 (BioGRID) [PMID 33961781]; ZNF485 (BioGRID) [PMID 33961781]; ZNF574 (BioGRID) [PMID 33961781]; ZRANB1 (BioGRID) [PMID 35944360].
MRPL32 is in a complex with DAP3 (CORUM) [PMID 14681386]; GADD45GIP1 (IntAct) [PMID 14681455, 25838379, 26789594, 27023846]; KGD4 (CORUM) [PMID 14681386]; LACTB (CORUM) [PMID 14681386]; MRPL1 (IntAct/CORUM) [PMID 14681386, 14681455, 25838379, 26789594, 27023846]; MRPL10 (IntAct/CORUM) [PMID 14681386, 14681455, 25838379, 26789594, 27023846]; MRPL11 (IntAct/CORUM) [PMID 14681386, 14681455, 25838379, 26789594, 27023846]; MRPL12 (IntAct/CORUM) [PMID 14681386, 14681455, 25838379, 26789594, 27023846]; MRPL13 (IntAct/CORUM) [PMID 14681386, 14681455, 25838379, 26789594, 27023846]; MRPL14 (IntAct/CORUM) [PMID 14681386, 14681455, 25838379, 26789594, 27023846]; MRPL15 (IntAct/CORUM) [PMID 14681386, 14681455, 25838379, 26789594, 27023846]; MRPL16 (IntAct/CORUM) [PMID 14681386, 14681455, 25838379, 26789594, 27023846]; MRPL17 (IntAct/CORUM) [PMID 14681386, 14681455, 25838379, 26789594, 27023846]; MRPL18 (IntAct/CORUM) [PMID 14681386, 14681455, 25838379, 26789594, 27023846]; MRPL19 (IntAct/CORUM) [PMID 14681386, 14681455, 25838379, 26789594, 27023846]; MRPL2 (IntAct/CORUM) [PMID 14681386, 14681455, 25838379, 26789594, 27023846]; MRPL20 (IntAct/CORUM) [PMID 14681386, 14681455, 25838379, 26789594, 27023846]; MRPL21 (IntAct/CORUM) [PMID 14681386, 14681455, 25838379, 26789594, 27023846]; MRPL22 (IntAct/CORUM) [PMID 14681386, 14681455, 25838379, 26789594, 27023846]; MRPL23 (IntAct/CORUM) [PMID 14681386, 14681455, 25838379, 26789594, 27023846]; MRPL24 (IntAct/CORUM) [PMID 14681386, 14681455, 25838379, 26789594, 27023846]; MRPL27 (IntAct/CORUM) [PMID 14681386, 14681455, 25838379, 26789594, 27023846]; MRPL28 (IntAct/CORUM) [PMID 14681386, 14681455, 25838379, 26789594, 27023846]; MRPL3 (IntAct/CORUM) [PMID 14681386, 14681455, 25838379, 26789594, 27023846]; MRPL30 (IntAct/CORUM) [PMID 14681386, 14681455, 25838379, 26789594, 27023846].
MRPL32 is in a complex with MRPL33 (IntAct/CORUM) [PMID 14681386, 14681455, 25838379, 26789594, 27023846]; MRPL34 (IntAct/CORUM) [PMID 14681386, 14681455, 25838379, 26789594, 27023846]; MRPL35 (IntAct/CORUM) [PMID 14681386, 14681455, 25838379, 26789594, 27023846]; MRPL36 (IntAct/CORUM) [PMID 14681386, 14681455, 25838379, 26789594, 27023846]; MRPL37 (IntAct/CORUM) [PMID 14681386, 14681455, 25838379, 26789594, 27023846]; MRPL38 (IntAct/CORUM) [PMID 14681386, 14681455, 25838379, 26789594, 27023846]; MRPL39 (IntAct/CORUM) [PMID 14681386, 14681455, 25838379, 26789594, 27023846]; MRPL4 (IntAct/CORUM) [PMID 14681386, 14681455, 25838379, 26789594, 27023846]; MRPL40 (IntAct/CORUM) [PMID 14681386, 14681455, 25838379, 26789594, 27023846]; MRPL41 (IntAct/CORUM) [PMID 14681386, 14681455, 25838379, 26789594, 27023846]; MRPL42 (IntAct/CORUM) [PMID 14681386, 14681455, 25838379, 26789594, 27023846]; MRPL43 (IntAct/CORUM) [PMID 14681386, 14681455, 25838379, 26789594, 27023846]; MRPL44 (IntAct/CORUM) [PMID 14681386, 14681455, 25838379, 26789594, 27023846]; MRPL45 (IntAct/CORUM) [PMID 14681386, 14681455, 25838379, 26789594, 27023846]; MRPL46 (IntAct/CORUM) [PMID 14681386, 14681455, 25838379, 26789594, 27023846]; MRPL47 (IntAct/CORUM) [PMID 14681386, 14681455, 25838379, 26789594, 27023846]; MRPL48 (IntAct/CORUM) [PMID 14681386, 14681455, 25838379, 26789594, 27023846]; MRPL49 (IntAct/CORUM) [PMID 14681386, 14681455, 25838379, 26789594, 27023846]; MRPL50 (IntAct/CORUM) [PMID 14681386, 14681455, 25838379, 26789594, 27023846]; MRPL51 (IntAct/CORUM) [PMID 14681386, 14681455, 25838379, 26789594, 27023846]; MRPL52 (IntAct/CORUM) [PMID 14681386, 14681455, 25838379, 26789594, 27023846]; MRPL53 (IntAct/CORUM) [PMID 14681386, 14681455, 25838379, 26789594, 27023846]; MRPL54 (IntAct/CORUM) [PMID 14681386, 14681455, 25838379, 26789594, 27023846]; MRPL55 (IntAct/CORUM) [PMID 14681386, 14681455, 25838379, 26789594, 27023846]; MRPL57 (IntAct) [PMID 14681455, 25838379, 26789594, 27023846].
MRPL32 is in a complex with MRPL58 (IntAct) [PMID 14681455, 25838379, 26789594, 27023846]; MRPL9 (IntAct/CORUM) [PMID 14681386, 14681455, 25838379, 26789594, 27023846]; MRPS10 (CORUM) [PMID 14681386]; MRPS11 (CORUM) [PMID 14681386]; MRPS12 (CORUM) [PMID 14681386]; MRPS14 (CORUM) [PMID 14681386]; MRPS15 (CORUM) [PMID 14681386]; MRPS16 (CORUM) [PMID 14681386]; MRPS17 (CORUM) [PMID 14681386]; MRPS18A (IntAct/CORUM) [PMID 14681386, 14681455, 25838379, 26789594, 27023846]; MRPS18B (CORUM) [PMID 14681386]; MRPS18C (CORUM) [PMID 14681386]; MRPS2 (CORUM) [PMID 14681386]; MRPS21 (CORUM) [PMID 14681386]; MRPS22 (CORUM) [PMID 14681386]; MRPS23 (CORUM) [PMID 14681386]; MRPS24 (CORUM) [PMID 14681386]; MRPS25 (CORUM) [PMID 14681386]; MRPS26 (CORUM) [PMID 14681386]; MRPS27 (CORUM) [PMID 14681386]; MRPS28 (CORUM) [PMID 14681386]; MRPS30 (IntAct/CORUM) [PMID 14681386, 14681455, 25838379, 26789594, 27023846]; MRPS31 (CORUM) [PMID 14681386]; MRPS33 (CORUM) [PMID 14681386]; MRPS34 (CORUM) [PMID 14681386].
MRPL32 is in a complex with MRPS35 (CORUM) [PMID 14681386]; MRPS5 (CORUM) [PMID 14681386]; MRPS6 (CORUM) [PMID 14681386]; MRPS7 (CORUM) [PMID 14681386]; MRPS9 (CORUM) [PMID 14681386].